Set: AUTISM SPECTRUM DISORDER
Species: Homo sapiens
Database: Enrichr library ClinVar 2025
Set type: genes associated with a disease
Resource: https://www.ncbi.nlm.nih.gov/clinvar/

Genes (55):
TCF7L2, MCCC2, SLC3A1, SRSF1, CSNK2A2, ZGRF1, RNASEH2B, SLC6A1, KMT2C, TSC1, MAP1B, NLGN4X, MAP2K1, ARHGEF9, PQBP1, PRNP, DNMT3A, MEF2C, MOCOS, LZTR1, GJB2, SHANK2, GATAD2B, CACNA1A, SCN2A,
KMT2A, CDC42BPB, SRD5A2, CUL3, STXBP1, ASXL3, NRXN1, DYRK1A, GNB1, SCN9A, POGZ, KRTAP1-3, ACSL4, SHANK3, CAMK2A, RBM15, ARID1B, CDK13, SNURF, CUBN, DYNC1H1, TCF20, GPRIN1, TCF12, TAF1,
TAC4, CHD8, SNRPN, TSC2, MBD5
